negative regulation of intracellular transport
Canis lupus familiaris, Gene Ontology annotations

Any process that stops, prevents, or reduces the frequency, rate or extent of the directed movement of substances within cells.

Identifier: GO:0032387
Synonyms: down regulation of intracellular transport; down-regulation of intracellular transport; downregulation of intracellular transport
Parent terms: is a regulation of intracellular transport; is a negative regulation of cellular process; is a negative regulation of transport
Regulates: negatively regulates intracellular transport
Child terms with annotated genes: negative regulation of nucleocytoplasmic transport (7); negative regulation of intracellular protein transport (4); negative regulation of calcium ion import into sarcoplasmic reticulum (1); negative regulation of vacuolar transport (1); negative regulation of endocytic recycling (2)
Aspect: biological process
Evidence codes: IEA electronic annotation

Genes annotated directly (2):
- CRYAB (crystallin alpha B): involved in, IEA
- CRYAA (crystallin alpha A): involved in, IEA

Further genes annotated to more specific terms (11):
ARHGAP8, TPR, VPS35, FERMT1, ARHGAP1, SP100, CD36, PLN, NFKBIA, DDX39A, NUP153
